microRNA set: Ran GTPase binding
Species: Mus musculus
Database: miEAA, miRPathDB GO Molecular function mature

microRNAs (1):
mmu-miR-496a-3p
